regulation of heterochromatin organization
Mus musculus, Gene Ontology annotations

Any process that modulates the frequency, rate, extent or location of heterochromatin organization.

Identifier: GO:0120261
Parent terms: is a regulation of chromatin organization
Regulates: regulates heterochromatin organization
Child terms with annotated genes: regulation of heterochromatin formation (14); negative regulation of heterochromatin organization (11); positive regulation of heterochromatin organization (2)
Aspect: biological process
Evidence codes: IBA biological aspect of ancestor; IEA electronic annotation; IMP mutant phenotype; ISO sequence orthology; ISS sequence or structural similarity

Genes annotated directly (4):
- Cdk1 (cyclin dependent kinase 1): involved in, ISS; IEA; ISO
- Asb7 (ankyrin repeat and SOCS box-containing 7): involved in, ISS; IBA; IEA; ISO
- Cfdp1 (craniofacial development protein 1): involved in, IMP PMID:38630655
- Cdk2 (cyclin dependent kinase 2): involved in, IEA; ISO

Further genes annotated to more specific terms (13):
- Eri1 (exoribonuclease 1)
- 5430402P08Rik (RIKEN cDNA 5430402P08 gene)
- Rlf (rearranged L-myc fusion sequence)
- Eri2 (exoribonuclease 2)
- Kmt2a (lysine (K)-specific methyltransferase 2A)
- Elane (elastase, neutrophil expressed)
- Padi4 (peptidyl arginine deiminase, type IV)
- Phf8 (PHD finger protein 8)
- Tpr (translocated promoter region, nuclear basket protein)
- Eri3 (exoribonuclease 3)
- Dnmt3l (DNA methyltransferase 3-like)
- Phf2 (PHD finger protein 2)
- Baz1a (bromodomain adjacent to zinc finger domain 1A)
